# RNA Processing (GO:0006396)

Organism: Homo sapiens
Source: Enrichr library GO Biological Process 2026
Set type: genes annotated to a Gene Ontology biological process
Resource: http://www.geneontology.org/

Genes (319):
MRM2, MBNL1, RBMS2, RPS27L, INTS6, SYNCRIP, HNRNPH1, TRMT6, RBM3, SRSF9, NOP2, HNRNPA2B1, BYSL, CCAR2, WDR18, CELF1, ZRSR2, LSM6, RBM6, NOL3, KHDRBS1, LYAR, INTS10, LIN28A, ZMAT5,
RBM39, AARS1, RPP14, MRM1, NSUN4, SNRPD1, WTAP, METTL3, MRM3, GEMIN2, SRSF4, EXOSC6, SNRNP48, PIH1D2, PCIF1, EXOSC4, DKC1, RPP21, RBPMS, RMP24, ISG20, RBM8A, PDCD7, MTREX, PRMT9,
SRSF7, LSM3, ADAR, FUS, INTS7, RRP9, RPL35A, H2AB2, SF3A1, INTS1, METTL14, ATXN1, DTWD2, HNRNPF, EBNA1BP2, DDX20, SSB, NRDE2, UTP20, TENT4B, ZC3H13, WBP4, SF3A3, HNRNPC, SFPQ,
ARL6IP4, ADARB2, ARVCF, SF3B4, TSEN15, CDK12, NOC4L, RNPS1, INTS5, PRMT1, ADAD1, SON, PIH1D1, SMU1, PIN4, PRPF4, SRSF11, RNGTT, RPL27, CHD8, DNTTIP2, ELAVL4, RNASEL, RBM5, RPP40,
METTL5, SNRNP40, PPP2CA, FASTK, RPL7, SRPK2, DHX16, EXOSC3, RRP7A, WT1, DHX8, SNRNP35, NCBP2, TUT4, EXOSC7, INTS13, PRKACA, ISG20L2, TRMT61A, PPP1R9B, ACIN1, HNRNPH3, PPIG, RPL14, WDR55,
CPSF6, PRPF18, AEN, RPP30, POP1, KIN, RPS15, INTS14, FASTKD1, RBM4, H2AB1, NOB1, FASTKD2, CELF3, RPS28, HNRNPL, NUFIP1, RPS7, PRPF3, NUDT21, UTP15, DCAF13, PTBP1, SRSF5, RPL11,
NOP14, TRDMT1, RPS25, HNRNPU, IMP4, WBP11, KARS1, INTS9, EXOSC2, KHSRP, NOLC1, BICD1, USP39, LAS1L, U2AF2, CSTF3, MPHOSPH10, ZCCHC8, SCNM1, LSM5, SRSF2, INTS15, HNRNPR, EXOSC1, TSEN34,
LSM1, NOP58, RPS19, RPL5, DDX39B, RP9, MTERF4, POP4, TSEN2, HNRNPDL, DHX15, FASTKD5, TENT4A, RPS17, DUSP11, USB1, SBDS, RSRC1, ADAD2, DDX47, RRP36, THG1L, TRMT61B, PRPF6, DDX49,
SF3B2, AKAP8L, SNRNP25, IVNS1ABP, DDX54, SRRM3, RPS6, TRMT1, LSM4, TFIP11, RBMS1, RPP38, TRMT10C, NOL8, WDR36, EMG1, HNRNPK, PABPC4, POP5, TSEN54, PES1, RNPC3, DDX23, DDX10, SRRM1,
IMP3, RPP25, TMT1A, NOP56, DIS3, TRMT1L, LIN28B, MYG1, TARDBP, REXO4, DDX17, BOP1, MRTO4, EXOSC9, DIS3L, VIRMA, SF3B3, SCAF11, ADAT1, ESF1, HNRNPD, FASTKD3, RMP64, INTS12, CMTR1,
PARN, ZNF638, NVL, TUT1, ZNF830, LUC7L3, HNRNPUL1, MAGOHB, PABPN1, SF3A2, SNRPA1, CBLL1, PPP2R1A, NOVA1, DEDD2, CLP1, INTS11, CELF2, SF3B1, TUT7, TCERG1, SRRM4, SRSF1, RRAGC, NCBP1,
SNRPG, PRPF8, INTS3, GEMIN4, RPS24, INTS4, PPARGC1A, RPL26, MAGOH, EXOSC5, SNRPN, WDR74, SNRPD3, PELP1, U2AF1, SNRPD2, RPS16, WDR12, EXOSC10, SNRPB, XRN2, SNRPF, NOL6, ZCRB1, BCAS2,
RPS27, POP7, M1AP, FARS2, FASTKD4, METTL16, NOP53, SETX, EXOSC8, NONO, INTS8, NSUN2, INTS2, FTO, ADARB1, HNRNPA0, SRPK1, FBL, DDX27
